# regulation of lysosomal protein catabolic process

Organism: Rattus norvegicus
Source: Gene Ontology annotations
Aspect: biological process
Evidence codes: IEA electronic annotation; ISO sequence orthology

Any process that modulates the frequency, rate or extent of lysosomal protein catabolic process.

Genes annotated directly (2):
- Mfsd8 (major facilitator superfamily domain containing 8): acts upstream of or within, ISO
- Atp13a2 (ATPase cation transporting 13A2): involved in, IEA; ISO

Further genes annotated to more specific terms (9):
- Lrp2 (LDL receptor related protein 2)
- Marchf2 (membrane associated ring-CH-type finger 2)
- Lrp1 (LDL receptor related protein 1)
- Mgat3 (beta-1,4-mannosyl-glycoprotein 4-beta-N-acetylglucosaminyltransferase)
- Laptm4b (lysosomal protein transmembrane 4 beta)
- Vps35 (VPS35 retromer complex component)
- Ldlr (low density lipoprotein receptor)
- Usp8 (ubiquitin specific peptidase 8)
- Laptm5 (lysosomal protein transmembrane 5)

Identifier: GO:1905165
Synonyms: regulation of cellular protein breakdown in lysosome; regulation of cellular protein catabolic process in lysosome; regulation of cellular protein catabolism in lysosome; regulation of cellular protein degradation in lysosome; regulation of lysosomal protein catabolism; regulation of lysosomal protein degradation
Parent terms: is a regulation of protein catabolic process in the vacuole
Regulates: regulates lysosomal protein catabolic process
Child terms with annotated genes: negative regulation of lysosomal protein catabolic process (4); positive regulation of lysosomal protein catabolic process (5)
